microRNA set: LAD1
Species: Homo sapiens
Database: miEAA, miRTarBase mature

microRNAs (20):
hsa-miR-1233-5p hsa-miR-147a hsa-miR-3650 hsa-miR-3911 hsa-miR-3940-3p hsa-miR-3944-5p hsa-miR-4300 hsa-miR-4648 hsa-miR-4654 hsa-miR-4769-5p hsa-miR-5591-5p hsa-miR-6090 hsa-miR-644a hsa-miR-6726-5p hsa-miR-6778-5p hsa-miR-6827-5p hsa-miR-6867-5p hsa-miR-7156-3p hsa-miR-887-5p hsa-miR-920
